Organism: Dictyostelium discoideum
Source: Gene Ontology annotations
Aspect: molecular function
Evidence codes: IBA biological aspect of ancestor

Genes annotated directly (2):
- DDB_G0271084 (hypothetical protein): enables, IBA
- grxA (hypothetical protein): enables, IBA

Further genes annotated to more specific terms (1):
- gsr (glutathione reductase)

GO term: glutathione disulfide oxidoreductase activity
Catalysis of the reaction: 2 glutathione + electron acceptor = glutathione disulfide + electron donor.
Identifier: GO:0015038
Synonyms: glutathione disulphide oxidoreductase activity
Parent terms: is a disulfide oxidoreductase activity
Child terms with annotated genes: glutathione-disulfide reductase (NADPH) activity (1)
